autoinflammatory syndrome with cytopenia, hyperzincemia, and hypercalprotectinemia
Mus musculus, Alliance of Genome Resources disease annotations

A vitamin metabolic disorder characterized by recurrent infections, hepatosplenomegaly, anemia (unresponsive to iron supplementation) and chronic systemic inflammation in the presence of high plasma concentrations of zinc and calprotectin that has material basis in heterozygous mutation in the PSTPIP1 gene on chromosome 15q24.

Identifier: DOID:0061185
Synonyms: AICZC; hyperzincemia with functional zinc depletion; HZHC syndrome
Parent terms: is a vitamin metabolic disorder; is a autosomal dominant disease; is a Hyperzincemia and Hypercalprotectinemia
Evidence codes: IEA electronic annotation

Associated genes (1):
- Pstpip1 (proline-serine-threonine phosphatase-interacting protein 1): implicated via orthology, IEA based on PSTPIP1 (Hsa)
